Organism: Nakaseomyces glabratus CBS 138
Source: Gene Ontology annotations
Aspect: biological process
Evidence codes: IEA electronic annotation

Genes annotated directly (1):
- CAGL0F07689g: acts upstream of or within, IEA

Further genes annotated to more specific terms (5):
CAGL0G03773g, CAGL0G03663g, CAGL0K07942g, CAGL0K05203g, CAGL0L04444g

GO term: endoplasmic reticulum organization
A process that is carried out at the cellular level which results in the assembly, arrangement of constituent parts, or disassembly of the endoplasmic reticulum.
Identifier: GO:0007029
Synonyms: endoplasmic reticulum organisation; ER organisation
Parent terms: is a organelle organization; part of endomembrane system organization
Child terms with annotated genes: protein insertion into ER membrane (1); endoplasmic reticulum inheritance (1); endoplasmic reticulum localization (1); endoplasmic reticulum tubular network organization (2); endoplasmic reticulum membrane organization (2)
